microRNA set: T-Lymphocytes Helper-Inducer
Species: Mus musculus
Database: miEAA, miRWalk Organs mature

microRNAs (1):
- mmu-miR-326-3p
